Organism: Homo sapiens
Source: GTRD 20.06 (part 7 of 13)
Method: at least one ChIP-seq meta-cluster of the factor in the promoter, -1000 to +100 bp from the transcription start site

Bound genes, continued:
ENSG00000267533 ENSG00000267550 ENSG00000267552 ENSG00000267570 ENSG00000267581 ENSG00000267582 ENSG00000267583 ENSG00000267590 ENSG00000267591 ENSG00000267594 ENSG00000267597 ENSG00000267598 ENSG00000267599 ENSG00000267618 ENSG00000267623 ENSG00000267629 ENSG00000267630 ENSG00000267640 ENSG00000267642 ENSG00000267652 ENSG00000267653 ENSG00000267654 ENSG00000267656 ENSG00000267658 ENSG00000267662
ENSG00000267676 ENSG00000267681 ENSG00000267685 ENSG00000267691 ENSG00000267692 ENSG00000267699 ENSG00000267706 ENSG00000267708 ENSG00000267714 ENSG00000267717 ENSG00000267733 ENSG00000267737 ENSG00000267740 ENSG00000267745 ENSG00000267748 ENSG00000267750 ENSG00000267751 ENSG00000267760 ENSG00000267764 ENSG00000267765 ENSG00000267767 ENSG00000267778 ENSG00000267794 ENSG00000267797 ENSG00000267799
ENSG00000267827 ENSG00000267852 ENSG00000267858 ENSG00000267874 ENSG00000267881 ENSG00000267905 ENSG00000267952 ENSG00000267980 ENSG00000267986 ENSG00000267990 ENSG00000268015 ENSG00000268034 ENSG00000268049 ENSG00000268061 ENSG00000268080 ENSG00000268083 ENSG00000268107 ENSG00000268133 ENSG00000268140 ENSG00000268148 ENSG00000268149 ENSG00000268153 ENSG00000268157 ENSG00000268163 ENSG00000268173
ENSG00000268186 ENSG00000268205 ENSG00000268230 ENSG00000268243 ENSG00000268266 ENSG00000268267 ENSG00000268279 ENSG00000268293 ENSG00000268326 ENSG00000268364 ENSG00000268379 ENSG00000268400 ENSG00000268401 ENSG00000268412 ENSG00000268434 ENSG00000268461 ENSG00000268505 ENSG00000268510 ENSG00000268543 ENSG00000268564 ENSG00000268575 ENSG00000268581 ENSG00000268595 ENSG00000268614 ENSG00000268643
ENSG00000268660 ENSG00000268669 ENSG00000268723 ENSG00000268731 ENSG00000268744 ENSG00000268750 ENSG00000268751 ENSG00000268754 ENSG00000268784 ENSG00000268790 ENSG00000268797 ENSG00000268804 ENSG00000268823 ENSG00000268849 ENSG00000268858 ENSG00000268870 ENSG00000268889 ENSG00000268938 ENSG00000268942 ENSG00000268957 ENSG00000268975 ENSG00000268995 ENSG00000268997 ENSG00000269012 ENSG00000269014
ENSG00000269019 ENSG00000269026 ENSG00000269032 ENSG00000269035 ENSG00000269038 ENSG00000269054 ENSG00000269095 ENSG00000269107 ENSG00000269110 ENSG00000269118 ENSG00000269139 ENSG00000269145 ENSG00000269151 ENSG00000269153 ENSG00000269179 ENSG00000269181 ENSG00000269242 ENSG00000269243 ENSG00000269274 ENSG00000269303 ENSG00000269304 ENSG00000269307 ENSG00000269321 ENSG00000269352 ENSG00000269388
ENSG00000269403 ENSG00000269421 ENSG00000269469 ENSG00000269471 ENSG00000269473 ENSG00000269476 ENSG00000269495 ENSG00000269514 ENSG00000269516 ENSG00000269533 ENSG00000269540 ENSG00000269546 ENSG00000269547 ENSG00000269580 ENSG00000269584 ENSG00000269588 ENSG00000269590 ENSG00000269622 ENSG00000269646 ENSG00000269667 ENSG00000269680 ENSG00000269693 ENSG00000269711 ENSG00000269737 ENSG00000269741
ENSG00000269749 ENSG00000269755 ENSG00000269763 ENSG00000269776 ENSG00000269779 ENSG00000269787 ENSG00000269800 ENSG00000269811 ENSG00000269837 ENSG00000269859 ENSG00000269921 ENSG00000269939 ENSG00000269954 ENSG00000269961 ENSG00000269968 ENSG00000269978 ENSG00000270008 ENSG00000270024 ENSG00000270067 ENSG00000270069 ENSG00000270084 ENSG00000270099 ENSG00000270110 ENSG00000270136 ENSG00000270149
ENSG00000270160 ENSG00000270177 ENSG00000270188 ENSG00000270192 ENSG00000270228 ENSG00000270236 ENSG00000270242 ENSG00000270249 ENSG00000270252 ENSG00000270257 ENSG00000270269 ENSG00000270275 ENSG00000270281 ENSG00000270282 ENSG00000270287 ENSG00000270299 ENSG00000270304 ENSG00000270308 ENSG00000270313 ENSG00000270316 ENSG00000270330 ENSG00000270332 ENSG00000270343 ENSG00000270344 ENSG00000270352
ENSG00000270354 ENSG00000270367 ENSG00000270371 ENSG00000270378 ENSG00000270382 ENSG00000270385 ENSG00000270393 ENSG00000270394 ENSG00000270405 ENSG00000270409 ENSG00000270411 ENSG00000270412 ENSG00000270419 ENSG00000270427 ENSG00000270433 ENSG00000270435 ENSG00000270440 ENSG00000270441 ENSG00000270447 ENSG00000270491 ENSG00000270494 ENSG00000270499 ENSG00000270500 ENSG00000270504 ENSG00000270506
ENSG00000270507 ENSG00000270533 ENSG00000270549 ENSG00000270552 ENSG00000270558 ENSG00000270562 ENSG00000270578 ENSG00000270591 ENSG00000270593 ENSG00000270598 ENSG00000270604 ENSG00000270605 ENSG00000270607 ENSG00000270610 ENSG00000270619 ENSG00000270623 ENSG00000270652 ENSG00000270665 ENSG00000270666 ENSG00000270670 ENSG00000270673 ENSG00000270679 ENSG00000270680 ENSG00000270682 ENSG00000270688
ENSG00000270689 ENSG00000270705 ENSG00000270706 ENSG00000270708 ENSG00000270711 ENSG00000270712 ENSG00000270713 ENSG00000270714 ENSG00000270729 ENSG00000270745 ENSG00000270748 ENSG00000270754 ENSG00000270761 ENSG00000270775 ENSG00000270780 ENSG00000270788 ENSG00000270790 ENSG00000270799 ENSG00000270802 ENSG00000270804 ENSG00000270811 ENSG00000270815 ENSG00000270822 ENSG00000270830 ENSG00000270839
ENSG00000270849 ENSG00000270856 ENSG00000270859 ENSG00000270866 ENSG00000270868 ENSG00000270870 ENSG00000270874 ENSG00000270876 ENSG00000270889 ENSG00000270890 ENSG00000270896 ENSG00000270897 ENSG00000270902 ENSG00000270912 ENSG00000270917 ENSG00000270954 ENSG00000270975 ENSG00000270980 ENSG00000270982 ENSG00000270987 ENSG00000270993 ENSG00000270997 ENSG00000271002 ENSG00000271014 ENSG00000271018
ENSG00000271022 ENSG00000271027 ENSG00000271028 ENSG00000271040 ENSG00000271047 ENSG00000271048 ENSG00000271049 ENSG00000271063 ENSG00000271071 ENSG00000271086 ENSG00000271099 ENSG00000271100 ENSG00000271105 ENSG00000271109 ENSG00000271119 ENSG00000271129 ENSG00000271134 ENSG00000271137 ENSG00000271138 ENSG00000271149 ENSG00000271157 ENSG00000271159 ENSG00000271163 ENSG00000271173 ENSG00000271177
ENSG00000271180 ENSG00000271181 ENSG00000271187 ENSG00000271192 ENSG00000271200 ENSG00000271216 ENSG00000271220 ENSG00000271232 ENSG00000271238 ENSG00000271251 ENSG00000271253 ENSG00000271257 ENSG00000271264 ENSG00000271269 ENSG00000271275 ENSG00000271278 ENSG00000271298 ENSG00000271299 ENSG00000271315 ENSG00000271335 ENSG00000271340 ENSG00000271358 ENSG00000271361 ENSG00000271370 ENSG00000271377
ENSG00000271380 ENSG00000271385 ENSG00000271395 ENSG00000271399 ENSG00000271402 ENSG00000271412 ENSG00000271418 ENSG00000271421 ENSG00000271428 ENSG00000271429 ENSG00000271430 ENSG00000271437 ENSG00000271443 ENSG00000271474 ENSG00000271477 ENSG00000271482 ENSG00000271490 ENSG00000271495 ENSG00000271500 ENSG00000271511 ENSG00000271526 ENSG00000271536 ENSG00000271538 ENSG00000271543 ENSG00000271544
ENSG00000271565 ENSG00000271569 ENSG00000271576 ENSG00000271581 ENSG00000271600 ENSG00000271616 ENSG00000271631 ENSG00000271657 ENSG00000271664 ENSG00000271666 ENSG00000271680 ENSG00000271697 ENSG00000271698 ENSG00000271707 ENSG00000271714 ENSG00000271727 ENSG00000271741 ENSG00000271779 ENSG00000271784 ENSG00000271793 ENSG00000271849 ENSG00000271853 ENSG00000271855 ENSG00000271857 ENSG00000271880
ENSG00000271888 ENSG00000271889 ENSG00000271918 ENSG00000271919 ENSG00000271938 ENSG00000271949 ENSG00000271959 ENSG00000271980 ENSG00000271991 ENSG00000272053 ENSG00000272057 ENSG00000272068 ENSG00000272078 ENSG00000272081 ENSG00000272086 ENSG00000272104 ENSG00000272135 ENSG00000272139 ENSG00000272145 ENSG00000272146 ENSG00000272154 ENSG00000272162 ENSG00000272164 ENSG00000272170 ENSG00000272172
ENSG00000272192 ENSG00000272195 ENSG00000272205 ENSG00000272250 ENSG00000272259 ENSG00000272269 ENSG00000272273 ENSG00000272277 ENSG00000272282 ENSG00000272297 ENSG00000272305 ENSG00000272346 ENSG00000272374 ENSG00000272383 ENSG00000272384 ENSG00000272407 ENSG00000272410 ENSG00000272438 ENSG00000272442 ENSG00000272446 ENSG00000272455 ENSG00000272459 ENSG00000272476 ENSG00000272502 ENSG00000272508
ENSG00000272523 ENSG00000272524 ENSG00000272525 ENSG00000272556 ENSG00000272562 ENSG00000272617 ENSG00000272619 ENSG00000272639 ENSG00000272645 ENSG00000272647 ENSG00000272657 ENSG00000272661 ENSG00000272662 ENSG00000272663 ENSG00000272677 ENSG00000272679 ENSG00000272692 ENSG00000272693 ENSG00000272694 ENSG00000272710 ENSG00000272714 ENSG00000272721 ENSG00000272734 ENSG00000272741 ENSG00000272752
ENSG00000272762 ENSG00000272772 ENSG00000272801 ENSG00000272822 ENSG00000272834 ENSG00000272853 ENSG00000272865 ENSG00000272869 ENSG00000272884 ENSG00000272888 ENSG00000272894 ENSG00000272896 ENSG00000272897 ENSG00000272911 ENSG00000272916 ENSG00000272917 ENSG00000272921 ENSG00000272931 ENSG00000272933 ENSG00000272967 ENSG00000272969 ENSG00000272980 ENSG00000272981 ENSG00000272994 ENSG00000273004
ENSG00000273015 ENSG00000273018 ENSG00000273025 ENSG00000273046 ENSG00000273047 ENSG00000273049 ENSG00000273062 ENSG00000273066 ENSG00000273084 ENSG00000273106 ENSG00000273129 ENSG00000273137 ENSG00000273142 ENSG00000273151 ENSG00000273154 ENSG00000273155 ENSG00000273167 ENSG00000273171 ENSG00000273179 ENSG00000273184 ENSG00000273189 ENSG00000273217 ENSG00000273244 ENSG00000273249 ENSG00000273257
ENSG00000273259 ENSG00000273269 ENSG00000273270 ENSG00000273272 ENSG00000273291 ENSG00000273297 ENSG00000273299 ENSG00000273331 ENSG00000273340 ENSG00000273341 ENSG00000273345 ENSG00000273432 ENSG00000273433 ENSG00000273472 ENSG00000273536 ENSG00000273537 ENSG00000273541 ENSG00000273570 ENSG00000273571 ENSG00000273595 ENSG00000273596 ENSG00000273623 ENSG00000273637 ENSG00000273654 ENSG00000273658
ENSG00000273674 ENSG00000273677 ENSG00000273701 ENSG00000273720 ENSG00000273724 ENSG00000273734 ENSG00000273750 ENSG00000273784 ENSG00000273796 ENSG00000273800 ENSG00000273806 ENSG00000273812 ENSG00000273851 ENSG00000273908 ENSG00000273933 ENSG00000273948 ENSG00000273961 ENSG00000273998 ENSG00000274004 ENSG00000274024 ENSG00000274051 ENSG00000274064 ENSG00000274075 ENSG00000274086 ENSG00000274114
ENSG00000274116 ENSG00000274127 ENSG00000274167 ENSG00000274214 ENSG00000274225 ENSG00000274235 ENSG00000274245 ENSG00000274259 ENSG00000274265 ENSG00000274269 ENSG00000274272 ENSG00000274293 ENSG00000274295 ENSG00000274310 ENSG00000274316 ENSG00000274317 ENSG00000274322 ENSG00000274342 ENSG00000274346 ENSG00000274381 ENSG00000274396 ENSG00000274397 ENSG00000274414 ENSG00000274420 ENSG00000274430
ENSG00000274468 ENSG00000274491 ENSG00000274500 ENSG00000274503 ENSG00000274547 ENSG00000274549 ENSG00000274562 ENSG00000274584 ENSG00000274605 ENSG00000274647 ENSG00000274664 ENSG00000274702 ENSG00000274716 ENSG00000274717 ENSG00000274721 ENSG00000274732 ENSG00000274740 ENSG00000274748 ENSG00000274760 ENSG00000274775 ENSG00000274798 ENSG00000274817 ENSG00000274823 ENSG00000274827 ENSG00000274832
ENSG00000274836 ENSG00000274845 ENSG00000274864 ENSG00000274874 ENSG00000274884 ENSG00000274915 ENSG00000274922 ENSG00000274934 ENSG00000274949 ENSG00000274977 ENSG00000274985 ENSG00000275011 ENSG00000275017 ENSG00000275033 ENSG00000275038 ENSG00000275069 ENSG00000275103 ENSG00000275110 ENSG00000275130 ENSG00000275157 ENSG00000275161 ENSG00000275198 ENSG00000275201 ENSG00000275210 ENSG00000275254
ENSG00000275294 ENSG00000275307 ENSG00000275312 ENSG00000275348 ENSG00000275359 ENSG00000275361 ENSG00000275372 ENSG00000275381 ENSG00000275386 ENSG00000275387 ENSG00000275395 ENSG00000275406 ENSG00000275437 ENSG00000275448 ENSG00000275461 ENSG00000275468 ENSG00000275480 ENSG00000275515 ENSG00000275527 ENSG00000275540 ENSG00000275559 ENSG00000275585 ENSG00000275589 ENSG00000275613 ENSG00000275625
ENSG00000275630 ENSG00000275634 ENSG00000275645 ENSG00000275646 ENSG00000275673 ENSG00000275674 ENSG00000275689 ENSG00000275693 ENSG00000275772 ENSG00000275784 ENSG00000275800 ENSG00000275811 ENSG00000275839 ENSG00000275871 ENSG00000275906 ENSG00000275915 ENSG00000275919 ENSG00000275929 ENSG00000275939 ENSG00000275942 ENSG00000275944 ENSG00000275945 ENSG00000275948 ENSG00000275956 ENSG00000275968
ENSG00000275971 ENSG00000275981 ENSG00000276003 ENSG00000276019 ENSG00000276048 ENSG00000276058 ENSG00000276067 ENSG00000276073 ENSG00000276087 ENSG00000276089 ENSG00000276100 ENSG00000276105 ENSG00000276107 ENSG00000276116 ENSG00000276140 ENSG00000276141 ENSG00000276179 ENSG00000276185 ENSG00000276206 ENSG00000276208 ENSG00000276210 ENSG00000276229 ENSG00000276233 ENSG00000276302 ENSG00000276362
ENSG00000276375 ENSG00000276385 ENSG00000276386 ENSG00000276388 ENSG00000276413 ENSG00000276418 ENSG00000276431 ENSG00000276470 ENSG00000276490 ENSG00000276494 ENSG00000276496 ENSG00000276507 ENSG00000276514 ENSG00000276520 ENSG00000276528 ENSG00000276530 ENSG00000276535 ENSG00000276538 ENSG00000276556 ENSG00000276570 ENSG00000276576 ENSG00000276586 ENSG00000276609 ENSG00000276632 ENSG00000276667
ENSG00000276670 ENSG00000276678 ENSG00000276685 ENSG00000276706 ENSG00000276718 ENSG00000276771 ENSG00000276784 ENSG00000276805 ENSG00000276859 ENSG00000276868 ENSG00000276873 ENSG00000276892 ENSG00000276923 ENSG00000276949 ENSG00000276958 ENSG00000276963 ENSG00000276965 ENSG00000276991 ENSG00000277013 ENSG00000277035 ENSG00000277072 ENSG00000277081 ENSG00000277099 ENSG00000277103 ENSG00000277108
ENSG00000277112 ENSG00000277119 ENSG00000277129 ENSG00000277142 ENSG00000277143 ENSG00000277171 ENSG00000277188 ENSG00000277192 ENSG00000277217 ENSG00000277227 ENSG00000277269 ENSG00000277311 ENSG00000277320 ENSG00000277324 ENSG00000277357 ENSG00000277422 ENSG00000277427 ENSG00000277435 ENSG00000277444 ENSG00000277447 ENSG00000277460 ENSG00000277465 ENSG00000277466 ENSG00000277468 ENSG00000277469
ENSG00000277479 ENSG00000277492 ENSG00000277493 ENSG00000277496 ENSG00000277500 ENSG00000277502 ENSG00000277511 ENSG00000277524 ENSG00000277527 ENSG00000277542 ENSG00000277553 ENSG00000277563 ENSG00000277568 ENSG00000277572 ENSG00000277576 ENSG00000277577 ENSG00000277583 ENSG00000277598 ENSG00000277599 ENSG00000277602 ENSG00000277653 ENSG00000277694 ENSG00000277715 ENSG00000277718 ENSG00000277732
ENSG00000277737 ENSG00000277755 ENSG00000277757 ENSG00000277764 ENSG00000277766 ENSG00000277782 ENSG00000277809 ENSG00000277826 ENSG00000277830 ENSG00000277831 ENSG00000277859 ENSG00000277867 ENSG00000277878 ENSG00000277916 ENSG00000277922 ENSG00000277941 ENSG00000277957 ENSG00000277966 ENSG00000277967 ENSG00000277968 ENSG00000277971 ENSG00000277977 ENSG00000277981 ENSG00000277986 ENSG00000277994
ENSG00000278009 ENSG00000278013 ENSG00000278020 ENSG00000278039 ENSG00000278040 ENSG00000278041 ENSG00000278050 ENSG00000278077 ENSG00000278144 ENSG00000278180 ENSG00000278181 ENSG00000278200 ENSG00000278206 ENSG00000278217 ENSG00000278234 ENSG00000278236 ENSG00000278275 ENSG00000278283 ENSG00000278305 ENSG00000278324 ENSG00000278330 ENSG00000278334 ENSG00000278337 ENSG00000278342 ENSG00000278380
ENSG00000278382 ENSG00000278400 ENSG00000278404 ENSG00000278408 ENSG00000278413 ENSG00000278454 ENSG00000278480 ENSG00000278484 ENSG00000278498 ENSG00000278513 ENSG00000278531 ENSG00000278572 ENSG00000278580 ENSG00000278582 ENSG00000278592 ENSG00000278621 ENSG00000278630 ENSG00000278643 ENSG00000278650 ENSG00000278655 ENSG00000278665 ENSG00000278678 ENSG00000278708 ENSG00000278734 ENSG00000278773
ENSG00000278778 ENSG00000278797 ENSG00000278813 ENSG00000278819 ENSG00000278822 ENSG00000278842 ENSG00000278861 ENSG00000278862 ENSG00000278863 ENSG00000278864 ENSG00000278865 ENSG00000278874 ENSG00000278875 ENSG00000278886 ENSG00000278887 ENSG00000278888 ENSG00000278893 ENSG00000278896 ENSG00000278901 ENSG00000278905 ENSG00000278908 ENSG00000278911 ENSG00000278913 ENSG00000278914 ENSG00000278915
ENSG00000278918 ENSG00000278922 ENSG00000278924 ENSG00000278928 ENSG00000278929 ENSG00000278934 ENSG00000278938 ENSG00000278941 ENSG00000278945 ENSG00000278948 ENSG00000278952 ENSG00000278953 ENSG00000278954 ENSG00000278957 ENSG00000278959 ENSG00000278962 ENSG00000278963 ENSG00000278964 ENSG00000278966 ENSG00000278969 ENSG00000278972 ENSG00000278973 ENSG00000278975 ENSG00000278977 ENSG00000278979
ENSG00000278982 ENSG00000278987 ENSG00000278992 ENSG00000278993 ENSG00000278995 ENSG00000278997 ENSG00000278998 ENSG00000278999 ENSG00000279001 ENSG00000279005 ENSG00000279007 ENSG00000279010 ENSG00000279011 ENSG00000279015 ENSG00000279021 ENSG00000279022 ENSG00000279023 ENSG00000279029 ENSG00000279030 ENSG00000279031 ENSG00000279034 ENSG00000279035 ENSG00000279036 ENSG00000279040 ENSG00000279044
ENSG00000279048 ENSG00000279063 ENSG00000279065 ENSG00000279066 ENSG00000279067 ENSG00000279068 ENSG00000279069 ENSG00000279073 ENSG00000279075 ENSG00000279077 ENSG00000279082 ENSG00000279086 ENSG00000279090 ENSG00000279091 ENSG00000279093 ENSG00000279095 ENSG00000279096 ENSG00000279106 ENSG00000279108 ENSG00000279109 ENSG00000279113 ENSG00000279114 ENSG00000279119 ENSG00000279121 ENSG00000279122
ENSG00000279123 ENSG00000279125 ENSG00000279126 ENSG00000279128 ENSG00000279137 ENSG00000279140 ENSG00000279143 ENSG00000279144 ENSG00000279152 ENSG00000279155 ENSG00000279156 ENSG00000279161 ENSG00000279162 ENSG00000279164 ENSG00000279166 ENSG00000279172 ENSG00000279174 ENSG00000279176 ENSG00000279189 ENSG00000279190 ENSG00000279193 ENSG00000279198 ENSG00000279199 ENSG00000279201 ENSG00000279204
ENSG00000279207 ENSG00000279212 ENSG00000279214 ENSG00000279221 ENSG00000279227 ENSG00000279229 ENSG00000279235 ENSG00000279237 ENSG00000279243 ENSG00000279244 ENSG00000279250 ENSG00000279253 ENSG00000279254 ENSG00000279255 ENSG00000279257 ENSG00000279259 ENSG00000279262 ENSG00000279271 ENSG00000279273 ENSG00000279275 ENSG00000279276 ENSG00000279277 ENSG00000279281 ENSG00000279283 ENSG00000279295
ENSG00000279296 ENSG00000279300 ENSG00000279306 ENSG00000279320 ENSG00000279322 ENSG00000279326 ENSG00000279329 ENSG00000279333 ENSG00000279334 ENSG00000279336 ENSG00000279339 ENSG00000279340 ENSG00000279348 ENSG00000279353 ENSG00000279354 ENSG00000279357 ENSG00000279358 ENSG00000279362 ENSG00000279363 ENSG00000279368 ENSG00000279369 ENSG00000279372 ENSG00000279373 ENSG00000279378 ENSG00000279387
ENSG00000279393 ENSG00000279394 ENSG00000279396 ENSG00000279397 ENSG00000279405 ENSG00000279407 ENSG00000279409 ENSG00000279410 ENSG00000279415 ENSG00000279420 ENSG00000279422 ENSG00000279423 ENSG00000279428 ENSG00000279430 ENSG00000279431 ENSG00000279433 ENSG00000279441 ENSG00000279444 ENSG00000279446 ENSG00000279450 ENSG00000279455 ENSG00000279459 ENSG00000279460 ENSG00000279465 ENSG00000279472
ENSG00000279473 ENSG00000279475 ENSG00000279476 ENSG00000279484 ENSG00000279485 ENSG00000279488 ENSG00000279490 ENSG00000279491 ENSG00000279504 ENSG00000279505 ENSG00000279520 ENSG00000279522 ENSG00000279523 ENSG00000279526 ENSG00000279527 ENSG00000279528 ENSG00000279536 ENSG00000279539 ENSG00000279549 ENSG00000279550 ENSG00000279551 ENSG00000279555 ENSG00000279569 ENSG00000279572 ENSG00000279576
ENSG00000279579 ENSG00000279581 ENSG00000279584 ENSG00000279587 ENSG00000279589 ENSG00000279590 ENSG00000279591 ENSG00000279593 ENSG00000279594 ENSG00000279599 ENSG00000279601 ENSG00000279602 ENSG00000279605 ENSG00000279609 ENSG00000279610 ENSG00000279611 ENSG00000279613 ENSG00000279617 ENSG00000279619 ENSG00000279620 ENSG00000279625 ENSG00000279629 ENSG00000279631 ENSG00000279635 ENSG00000279637
ENSG00000279638 ENSG00000279641 ENSG00000279648 ENSG00000279650 ENSG00000279656 ENSG00000279658 ENSG00000279660 ENSG00000279663 ENSG00000279670 ENSG00000279672 ENSG00000279673 ENSG00000279676 ENSG00000279679 ENSG00000279686 ENSG00000279689 ENSG00000279691 ENSG00000279692 ENSG00000279693 ENSG00000279698 ENSG00000279699 ENSG00000279700 ENSG00000279703 ENSG00000279708 ENSG00000279711 ENSG00000279713
ENSG00000279719 ENSG00000279722 ENSG00000279724 ENSG00000279725 ENSG00000279732 ENSG00000279737 ENSG00000279739 ENSG00000279742 ENSG00000279744 ENSG00000279747 ENSG00000279748 ENSG00000279752 ENSG00000279753 ENSG00000279756 ENSG00000279757 ENSG00000279758 ENSG00000279764 ENSG00000279771 ENSG00000279775 ENSG00000279781 ENSG00000279785 ENSG00000279790 ENSG00000279791 ENSG00000279792 ENSG00000279794
ENSG00000279796 ENSG00000279799 ENSG00000279803 ENSG00000279805 ENSG00000279809 ENSG00000279812 ENSG00000279813 ENSG00000279815 ENSG00000279817 ENSG00000279821 ENSG00000279822 ENSG00000279824 ENSG00000279827 ENSG00000279829 ENSG00000279833 ENSG00000279834 ENSG00000279835 ENSG00000279839 ENSG00000279840 ENSG00000279841 ENSG00000279842 ENSG00000279846 ENSG00000279852 ENSG00000279858 ENSG00000279859
ENSG00000279861 ENSG00000279865 ENSG00000279875 ENSG00000279877 ENSG00000279878 ENSG00000279879 ENSG00000279881 ENSG00000279884 ENSG00000279886 ENSG00000279889 ENSG00000279900 ENSG00000279901 ENSG00000279906 ENSG00000279907 ENSG00000279908 ENSG00000279909 ENSG00000279913 ENSG00000279918 ENSG00000279925 ENSG00000279930 ENSG00000279931 ENSG00000279935 ENSG00000279937 ENSG00000279942 ENSG00000279945
ENSG00000279946 ENSG00000279956 ENSG00000279959 ENSG00000279962 ENSG00000279964 ENSG00000279970 ENSG00000279971 ENSG00000279979 ENSG00000279981 ENSG00000279982 ENSG00000279983 ENSG00000279986 ENSG00000279988 ENSG00000279992 ENSG00000279993 ENSG00000279995 ENSG00000279996 ENSG00000280002 ENSG00000280003 ENSG00000280014 ENSG00000280015 ENSG00000280017 ENSG00000280022 ENSG00000280023 ENSG00000280028
ENSG00000280032 ENSG00000280033 ENSG00000280035 ENSG00000280040 ENSG00000280042 ENSG00000280046 ENSG00000280053 ENSG00000280054 ENSG00000280057 ENSG00000280062 ENSG00000280087 ENSG00000280104 ENSG00000280105 ENSG00000280113 ENSG00000280115 ENSG00000280117 ENSG00000280120 ENSG00000280122 ENSG00000280124 ENSG00000280129 ENSG00000280131 ENSG00000280132 ENSG00000280134 ENSG00000280135 ENSG00000280136
ENSG00000280138 ENSG00000280139 ENSG00000280143 ENSG00000280147 ENSG00000280149 ENSG00000280152 ENSG00000280153 ENSG00000280155 ENSG00000280157 ENSG00000280160 ENSG00000280161 ENSG00000280162 ENSG00000280163 ENSG00000280166 ENSG00000280167 ENSG00000280168 ENSG00000280171 ENSG00000280173 ENSG00000280175 ENSG00000280176 ENSG00000280177 ENSG00000280178 ENSG00000280181 ENSG00000280186 ENSG00000280187
ENSG00000280189 ENSG00000280190 ENSG00000280194 ENSG00000280196 ENSG00000280198 ENSG00000280200 ENSG00000280205 ENSG00000280211 ENSG00000280212 ENSG00000280214 ENSG00000280215 ENSG00000280216 ENSG00000280217 ENSG00000280219 ENSG00000280220 ENSG00000280222 ENSG00000280225 ENSG00000280229 ENSG00000280231 ENSG00000280232 ENSG00000280233 ENSG00000280239 ENSG00000280240 ENSG00000280241 ENSG00000280242
ENSG00000280245 ENSG00000280247 ENSG00000280254 ENSG00000280257 ENSG00000280262 ENSG00000280264 ENSG00000280265 ENSG00000280266 ENSG00000280270 ENSG00000280277 ENSG00000280281 ENSG00000280282 ENSG00000280287 ENSG00000280295 ENSG00000280299 ENSG00000280302 ENSG00000280303 ENSG00000280304 ENSG00000280308 ENSG00000280311 ENSG00000280318 ENSG00000280320 ENSG00000280321 ENSG00000280326 ENSG00000280331
ENSG00000280332 ENSG00000280333 ENSG00000280338 ENSG00000280351 ENSG00000280354 ENSG00000280359 ENSG00000280360 ENSG00000280362 ENSG00000280363 ENSG00000280364 ENSG00000280365 ENSG00000280367 ENSG00000280368 ENSG00000280369 ENSG00000280371 ENSG00000280373 ENSG00000280376 ENSG00000280377 ENSG00000280380 ENSG00000280387 ENSG00000280392 ENSG00000280394 ENSG00000280397 ENSG00000280398 ENSG00000280400
ENSG00000280401 ENSG00000280406 ENSG00000280408 ENSG00000280412 ENSG00000280414 ENSG00000280416 ENSG00000280417 ENSG00000280420 ENSG00000280426 ENSG00000280429 ENSG00000280435 ENSG00000280440 ENSG00000280446 ENSG00000280449 ENSG00000280453 ENSG00000280454 ENSG00000280530 ENSG00000280537 ENSG00000280560 ENSG00000280571 ENSG00000280575 ENSG00000280603 ENSG00000280607 ENSG00000280671 ENSG00000280683
ENSG00000280717 ENSG00000280734 ENSG00000280744 ENSG00000280755 ENSG00000280778 ENSG00000280817 ENSG00000280852 ENSG00000280890 ENSG00000280893 ENSG00000280904 ENSG00000280916 ENSG00000280959 ENSG00000280968 ENSG00000280987 ENSG00000280991 ENSG00000281010 ENSG00000281039 ENSG00000281071 ENSG00000281126 ENSG00000281137 ENSG00000281159 ENSG00000281162 ENSG00000281167 ENSG00000281182 ENSG00000281205
ENSG00000281267 ENSG00000281273 ENSG00000281282 ENSG00000281311 ENSG00000281325 ENSG00000281332 ENSG00000281348 ENSG00000281359 ENSG00000281420 ENSG00000281490 ENSG00000281501 ENSG00000281523 ENSG00000281548 ENSG00000281566 ENSG00000281571 ENSG00000281620 ENSG00000281641 ENSG00000281656 ENSG00000281674 ENSG00000281676 ENSG00000281721 ENSG00000281741 ENSG00000281760 ENSG00000281808 ENSG00000281825
ENSG00000281855 ENSG00000281873 ENSG00000281880 ENSG00000281881 ENSG00000281883 ENSG00000281889 ENSG00000281937 ENSG00000281938 ENSG00000281941 ENSG00000281969 ENSG00000282034 ENSG00000282097 ENSG00000282111 ENSG00000282199 ENSG00000282206 ENSG00000282218 ENSG00000282222 ENSG00000282278 ENSG00000282327 ENSG00000282381 ENSG00000282413 ENSG00000282501 ENSG00000282502 ENSG00000282527 ENSG00000282668
ENSG00000282682 ENSG00000282697 ENSG00000282718 ENSG00000282728 ENSG00000282827 ENSG00000282834 ENSG00000282836 ENSG00000282840 ENSG00000282842 ENSG00000282852 ENSG00000282870 ENSG00000282885 ENSG00000282889 ENSG00000282897 ENSG00000282907 ENSG00000282922 ENSG00000282933 ENSG00000282940 ENSG00000282960 ENSG00000282968 ENSG00000282975 ENSG00000282980 ENSG00000282988 ENSG00000282995 ENSG00000282996
ENSG00000283000 ENSG00000283010 ENSG00000283023 ENSG00000283040 ENSG00000283057 ENSG00000283064 ENSG00000283084 ENSG00000283108 ENSG00000283117 ENSG00000283123 ENSG00000283138 ENSG00000283141 ENSG00000283142 ENSG00000283143 ENSG00000283151 ENSG00000283155 ENSG00000283156 ENSG00000283162 ENSG00000283176 ENSG00000283179 ENSG00000283182 ENSG00000283186 ENSG00000283189 ENSG00000283196 ENSG00000283201
ENSG00000283208 ENSG00000283219 ENSG00000283220 ENSG00000283221 ENSG00000283224 ENSG00000283228 ENSG00000283229 ENSG00000283233 ENSG00000283234 ENSG00000283236 ENSG00000283245 ENSG00000283251 ENSG00000283253 ENSG00000283257 ENSG00000283263 ENSG00000283265 ENSG00000283269 ENSG00000283270 ENSG00000283277 ENSG00000283299 ENSG00000283304 ENSG00000283310 ENSG00000283312 ENSG00000283321 ENSG00000283328

Factor: MYC (MYC proto-oncogene, bHLH transcription factor)
